GO term: asparagine-tRNA ligase activity
Species: Candidozyma auris
Database: Gene Ontology annotations
Description: Catalysis of the reaction: L-asparagine + ATP + tRNA(Asn) = AMP + Asn-tRNA(Asn) + diphosphate + 2 H+.
Identifier: GO:0004816
Synonyms: asparaginyl-tRNA synthetase activity
Parent terms: is a aminoacyl-tRNA ligase activity
Aspect: molecular function
Evidence codes: IEA electronic annotation

Genes annotated directly (2):
- CJI97_002304: enables, IEA
- CJI97_002307: enables, IEA
